Organism: Sus scrofa
Source: Gene Ontology annotations
Aspect: molecular function
Evidence codes: IBA biological aspect of ancestor; IEA electronic annotation

Genes annotated directly (5):
- ADCY10 (adenylate cyclase 10): enables, IBA; IEA
- CASTOR1: enables, IEA
- GMPPA (GDP-mannose pyrophosphorylase A): enables, IEA
- LOC100737927 (adenylate cyclase type 10): enables, IBA
- PYROXD1 (pyridine nucleotide-disulphide oxidoreductase domain 1): enables, IEA

Further genes annotated to more specific terms (54):
- DCTN1 (dynactin subunit 1)
- DMC1 (DNA meiotic recombinase 1)
- EFCAB9 (EF-hand calcium binding domain 9)
- EFHB (EF-hand domain family member B)
- EFHD1 (EF-hand domain family member D1)
- EFHD2 (EF-hand domain family member D2)
- GCKR (glucokinase regulator)
- GCN1 (GCN1 activator of EIF2AK4)
- ICA1 (islet cell autoantigen 1)
- ICA1L (islet cell autoantigen 1 like)
- LOC100625711
- MICU1 (mitochondrial calcium uptake 1)
- MICU2 (mitochondrial calcium uptake 2)
- MICU3 (mitochondrial calcium uptake family member 3)
- MLH1 (mutL homolog 1)
- MLH3 (mutL homolog 3)
- MSH2 (mutS homolog 2)
- MSH3 (mutS homolog 3)
- MSH4 (mutS homolog 4)
- MSH5 (mutS homolog 5)
- MSH6 (mutS homolog 6)
- OSBPL1A (oxysterol binding protein like 1A)
- PELO (pelota mRNA surveillance and ribosome rescue factor)
- PKD2L1 (polycystin 2 like 1, transient receptor potential cation channel)
- PMS1 (PMS1 homolog 1, mismatch repair system component)
- PMS2 (PMS1 homolog 2, mismatch repair system component)
- RAD23B (RAD23 homolog B, nucleotide excision repair protein)
- RAD51 (RAD51 recombinase)
- RAD51B (RAD51 paralog B)
- RAD51C (RAD51 paralog C)
- RFFL (ring finger and FYVE like domain containing E3 ubiquitin protein ligase)
- RILP (Rab interacting lysosomal protein)
- SAR1A (secretion associated Ras related GTPase 1A)
- SAR1B (secretion associated Ras related GTPase 1B)
- SCN7A (sodium voltage-gated channel alpha subunit 7)
- SIRT6 (sirtuin 6)
- SLC38A9 (solute carrier family 38 member 9)
- SLC39A4 (solute carrier family 39 member 4)
- SYT1 (synaptotagmin 1)
- SYT10 (synaptotagmin 10)
- SYT12 (synaptotagmin 12)
- SYT13 (synaptotagmin 13)
- SYT2 (synaptotagmin 2)
- SYT3 (synaptotagmin 3)
- SYT4 (synaptotagmin 4)
- SYT5 (synaptotagmin 5)
- SYT8 (synaptotagmin 8)
- SYT9 (synaptotagmin 9)
- TMEM63A (transmembrane protein 63A)
- TMEM63B (transmembrane protein 63B)
- TMEM63C (transmembrane protein 63C)
- XPC (XPC complex subunit, DNA damage recognition and repair factor)
- XRCC2 (X-ray repair cross complementing 2)
- XRCC3 (X-ray repair cross complementing 3)

GO term: molecular sensor activity
Binding to a molecule and eliciting a change in the protein's activity in response to the intracellular level of that molecule.
Identifier: GO:0140299
Synonyms: small molecular sensor activity; small molecule sensing activity
Parent terms: is a molecular function regulator activity
Child terms with annotated genes: osmosensor activity (5); lipid sensor activity (4); membrane curvature sensor activity (2); DNA damage sensor activity (19); metal ion sensor activity (19); amino acid sensor activity (2); glucose sensor activity (1); stalled ribosome sensor activity (2)
